Compounds and their targets, DrugCentral
Organism: Human immunodeficiency virus type 1 group M subtype B (isolate BRU/LAI)

amprenavir: Gag-Pol polyprotein (gag-pol; polyprotein)
atazanavir: Gag-Pol polyprotein (gag-pol; pKi 8.575; polyprotein)
darunavir: Gag-Pol polyprotein (gag-pol; pKi 9.658; polyprotein)
elvitegravir: Gag-Pol polyprotein (gag-pol; pIC50 8; polyprotein)
fosamprenavir: Gag-Pol polyprotein (gag-pol; polyprotein)
indinavir: Gag-Pol polyprotein (gag-pol; pIC50 9.222; polyprotein)
lopinavir: Gag-Pol polyprotein (gag-pol; polyprotein)
nelfinavir: Gag-Pol polyprotein (gag-pol; polyprotein)
raltegravir: Gag-Pol polyprotein (gag-pol; inhibitor; pIC50 7.523; polyprotein)
ritonavir: Gag-Pol polyprotein (gag-pol; pKi 9.23; polyprotein)
saquinavir: Gag-Pol polyprotein (gag-pol; pKi 10.187; polyprotein)
